# PMC5927328-NIHMS77085-supplement-Table S4.xlsx-Table S4A LPS Induced Genes GO-Unnamed 16 IRF6

Organism: Homo sapiens
Source: Enrichr library Rummagene transcription factors
Set type: gene sets mined from supplementary tables of open-access papers
Resource: https://rummagene.com/

Genes (261):
A2M, ACAT2, ACOT1, ACOT2, ACOT4, ACOT7, ACOX2, ACSBG1, ADAM18, ADCY3, ADORA2B, AFAP1L1, ALAS1, ALCAM, ALDH1A2, ALDH5A1, ALK, ALPK3, ANO5, APOBEC3B, APOBEC3D, APOBEC3F, APOBEC3G, APOBEC3H, AREG,
ARMC9, ASPHD1, ATP10A, ATP1B1, ATP6V0D2, BAALC, BCAR1, BCL2L11, BMPR1A, C2CD2, CAPN11, CAPN15, CBS, CCL5, CCND1, CCND2, CCND3, CCNE1, CD276, CD52, CDH23, CDK18, CDS1, CHD7, CLGN,
CNIH3, COL15A1, COL24A1, COL6A1, COL6A2, COL8A2, COPZ2, CRABP2, CSF1, CTTN, CYP27B1, CYP51A1, DCSTAMP, DDO, DHCR24, DHCR7, DHRS11, DHRS9, DOT1L, ECM1, EMILIN1, EML6, EMP1, ENAM, EPB41L1,
EPDR1, EPHB1, EPHB6, EPS8, EVL, EXTL2, F3, FABP3, FABP4, FAIM, FAM135B, FBP1, FBXL6, FCRL6, FLRT2, FN1, GAL, GALNT12, GDF15, GNAI1, GOLGA7B, GPC4, GPER1, GRAP2, GRB14,
GSTM4, GUCY1A1, HAAO, HIP1R, HK3, HMG20B, HSD11B1, HSD17B12, HSD3B7, IFITM10, IFNLR1, IL12A, IQGAP3, ITGA3, ITGAX, ITGB1BP1, ITPKB, KCNA10, KCNH3, KCNJ1, KCNJ5, KEL, KLF8, LAYN, LIMK1,
LIPA, LPL, LRFN4, LRP8, LRRC18, LRRC28, LTA, MAP4K3, MATK, MCCC1, MCOLN3, ME3, MEP1A, MFSD12, MGST1, MIPEP, MME, MMRN1, MREG, MRGPRF, MSMO1, MSR1, MTMR7, MTUS1, MYBPC3,
MYO6, MYOZ1, NCKAP1, NCS1, NECTIN3, NFKBID, NINL, NIPAL2, NRIP3, OXTR, PAQR5, PC, PF4, PF4V1, PHLDA3, PITPNM2, PLB1, PLCB2, PLCXD1, PLD4, PPIC, PPP1R16B, PPP2R3A, PROC, PRR5L,
PSAT1, PTER, PTGER3, PTPN7, RAB33A, RAPGEF3, RAPH1, RARRES1, RBFOX2, RGCC, RGS20, RHOBTB2, RND3, RPS6KA2, RTKN, SAMD4A, SARDH, SCIN, SDC1, SEMA3G, SEMA7A, SERPINE2, SH3RF3, SHTN1, SLC17A9,
SLC22A1, SLC22A16, SLC26A11, SLC27A3, SLC28A3, SLC45A3, SLC48A1, SLC6A12, SLC7A1, SMAD3, SMIM5, SNAI3, SORT1, SPAG5, SPOCD1, SPP1, SPRED1, SPRY2, SPSB1, SPTAN1, SPTBN2, SRGAP1, ST3GAL5, STARD4, SUCNR1,
SYTL1, TAL1, TBX21, TCF7L2, TDRD9, TGM2, TJP1, TLN2, TM4SF19, TMEM114, TMEM117, TMEM158, TMEM217, TMEM217B, TMEM53, TMEM91, TNFRSF12A, TNFRSF4, TNFRSF9, TPD52L1, TPM2, TRAP1, TRIM54, TRIM58, TRMT11,
TRPV2, TTC7B, UCHL1, VCL, VLDLR, VWA5A, VWF, XDH, ZDHHC9, ZFP30, ZNF618

Study: PMC5927328
